Organism: Drosophila melanogaster
Source: Gene Ontology annotations
Aspect: biological process
Evidence codes: ISS sequence or structural similarity

Genes annotated directly (1):
- aurB (aurora B): involved in, ISS

GO term: repair of mitotic kinetochore microtubule attachment defect
The mitotic cell cycle process where kinetochore microtubule attachment defects are corrected.
Identifier: GO:0140273
Synonyms: correction of mitotic kinetochore microtubule attachment defects; repair of mitotic kinetochore microtubule attachment defects
Parent terms: is a repair of kinetochore microtubule attachment defect; is a mitotic cell cycle process; part of mitotic metaphase chromosome alignment
